Organism: Bos taurus
Source: Gene Ontology annotations
Aspect: biological process
Evidence codes: IEA electronic annotation

Genes annotated directly (1):
- E1BHC0: involved in, IEA

GO term: renal amino acid absorption
A renal system process in which amino acids are taken up from the collecting ducts, glomerulus and proximal and distal loops of the nephron. In non-mammalian species, absorption may occur in related structures.
Identifier: GO:1990297
Parent terms: is a renal absorption
